Gene set: Hemochromatosis type 3 ORPHA:225123
Species: Homo sapiens
Database: Enrichr library Orphanet Augmented 2021
Set type: genes associated with a disease
Resource: http://www.orphadata.org/

Genes (101):
SCLY, TMEM86B, GATA1, ASGR2, LRG1, APOH, NR1I3, HP, ARG1, APCS, CFHR5, UGT2B10, APOC4, SLC27A5, SLC22A9, ALB, F13B, AKR1C4, UGT2B27P, F12, HRG, FGL1, PRODH2, ITIH1, PRSS57,
CCL16, TFR2, RHAG, GDF2, CREB3L3, KNG1, AFM, MBL2, C8A, APOF, KLF1, GFI1B, SEC14L4, PROZ, CFHR2, AHSG, HAO1, SLC13A5, SERPINC1, SLC17A2, SERPINA7, CCND2P1, SULT2A1, CPN1, SLC25A47,
PLG, C3P1, APOM, LEAP2, C8G, ITIH2, UROC1, AMDHD1, C8B, LIPC, SERPINA11, ANGPTL6, TRIM10, SLC25A42, IL40, SLC22A7, CHST13, FCHO1, A1BG, RTP3, F2, ORM1, AGMAT, FGA, CFHR4,
APOA5, HAMP, INHBC, ACSM3, ORM2, DHODH, AGXT, MASP2, NUP210, APOC1P1, CYP3A43, CYP1A2, GNMT, AKR1D1, PKLR, APOC3, UPB1, PGLYRP2, CPB2, F9, APOA2, G6PC1, ASGR1, HPD, IGFALS,
TAT
